Organism: Homo sapiens
Source: DisGeNET, all sources
Class: Disease or Syndrome

Score 0.3 or more (4):
LAMA3, PEPD, ITGB2, NGF

Score 0.1 to 0.3 (94):
AK2, ANK1, AQP5, BTK, CAV1, CD28, LYST, CCR6, COL1A1, COL3A1, CCN2, CTLA4, CYBA, CYBB, DKC1, EPB42, GBE1, GJB2, GNAQ, HBB, HLA-B, HLA-DPA1, HLA-DPB1, HLA-DRB1, IDH1,
IDH2, IL12B, IRF5, KIF11, KRT1, KRT10, LBR, LMNA, NCF2, NCF4, NOTCH2, NOTCH3, NTRK1, OCRL, PARN, PDGFB, PDGFRB, PGM3, PKP1, PROS1, PRTN3, PTH1R, SLC4A1, SPTA1, SPTB,
STAT3, TAP1, TAP2, TAPBP, MLX, TERC, TERT, TNFRSF1B, WAS, WIPF1, WRN, IKBKG, TP63, PSTPIP1, PIGL, SPTLC2, BMS1, TRAF3IP2, GJB6, TREX1, IL17RA, PTPN22, TINF2, MBTPS2, RTEL1,
DLL4, WRAP53, NOP10, SLC39A4, NHP2, PERP, NOD2, CLEC7A, CYBC1, USB1, KIAA0319L, CTC1, DOCK8, IL17RC, HAVCR2, IL17F, ANTXR2, TRPV3, NCF1

Score below 0.1, mostly text-mined (53):
- CXCL8 (C-X-C motif chemokine ligand 8)
- VEGFA (vascular endothelial growth factor A)
- WNT10A (Wnt family member 10A)
- ANGPT1 (angiopoietin 1)
- CD1A (CD1a molecule)
- COL17A1 (collagen type XVII alpha 1 chain)
- CRP (C-reactive protein)
- EGF (epidermal growth factor)
- FCGR2A (Fc gamma receptor IIa)
- GAST (gastrin)
- GABPA (GA binding protein transcription factor subunit alpha)
- GALNS (galactosamine (N-acetyl)-6-sulfatase)
- GCG (glucagon)
- HGF (hepatocyte growth factor)
- IFNA1 (interferon alpha 1)
- IFNA13 (interferon alpha 13)
- IGF1 (insulin like growth factor 1)
- IL2 (interleukin 2)
- LAD1 (ladinin 1)
- MDM2 (MDM2 proto-oncogene)
- MET (MET proto-oncogene, receptor tyrosine kinase)
- MMP9 (matrix metallopeptidase 9)
- NCAM1 (neural cell adhesion molecule 1)
- NFE2L2 (NFE2 like bZIP transcription factor 2)
- NOS3 (nitric oxide synthase 3)
- PCNA (proliferating cell nuclear antigen)
- PECAM1 (platelet and endothelial cell adhesion molecule 1)
- PIK3CA (phosphatidylinositol-4,5-bisphosphate 3-kinase catalytic subunit alpha)
- PIK3CB (phosphatidylinositol-4,5-bisphosphate 3-kinase catalytic subunit beta)
- PIK3CD (phosphatidylinositol-4,5-bisphosphate 3-kinase catalytic subunit delta)
- PIK3CG (phosphatidylinositol-4,5-bisphosphate 3-kinase catalytic subunit gamma)
- PLG (plasminogen)
- CXCL12 (C-X-C motif chemokine ligand 12)
- SMN1 (survival of motor neuron 1, telomeric)
- SMN2 (survival of motor neuron 2, centromeric)
- SNRNP70 (small nuclear ribonucleoprotein U1 subunit 70)
- SOD1 (superoxide dismutase 1)
- TFAP2A (transcription factor AP-2 alpha)
- TIMP1 (TIMP metallopeptidase inhibitor 1)
- TIMP2 (TIMP metallopeptidase inhibitor 2)
- OGT (O-linked N-acetylglucosamine (GlcNAc) transferase)
- NR1I2 (nuclear receptor subfamily 1 group I member 2)
- MSC (musculin)
- SFI1 (SFI1 centrin binding protein)
- PUF60 (poly(U) binding splicing factor 60)
- CNOT1 (CCR4-NOT transcription complex subunit 1)
- SIRT1 (sirtuin 1)
- ATP2C1 (ATPase secretory pathway Ca2+ transporting 1)
- IFIH1 (interferon induced with helicase C domain 1)
- WNK1 (WNK lysine deficient protein kinase 1)
- PAGR1 (PAXIP1 associated glutamate rich protein 1)
- GRHL2 (grainyhead like transcription factor 2)
- AFAP1L2 (actin filament associated protein 1 like 2)

Disease: Skin Ulcer
UMLS: C0037299
